# ionotropic glutamate receptor complex

Organism: Gallus gallus
Source: Gene Ontology annotations
Aspect: cellular component
Evidence codes: IEA electronic annotation

A multimeric assembly of four or five subunits which form a structure with an extracellular N-terminus and a large loop that together form the ligand binding domain. The C-terminus is intracellular. The ionotropic glutamate receptor complex itself acts as a ligand-gated ion channel; on binding glutamate, charged ions pass through a channel in the center of the receptor complex.

Genes annotated directly (2):
- GRID2 (glutamate ionotropic receptor delta type subunit 2): part of, IEA
- SHISA9 (shisa family member 9): part of, IEA

Further genes annotated to more specific terms (21):
- CACNG2 (calcium voltage-gated channel auxiliary subunit gamma 2)
- CACNG3 (calcium voltage-gated channel auxiliary subunit gamma 3)
- CACNG4 (calcium voltage-gated channel auxiliary subunit gamma 4)
- GRIA1 (glutamate ionotropic receptor AMPA type subunit 1)
- GRIA2 (glutamate ionotropic receptor AMPA type subunit 2)
- GRIA4 (glutamate ionotropic receptor AMPA type subunit 4)
- GRIK1 (glutamate ionotropic receptor kainate type subunit 1)
- GRIK3 (glutamate ionotropic receptor kainate type subunit 3)
- GRIK4 (glutamate ionotropic receptor kainate type subunit 4)
- GRIN1 (glutamate ionotropic receptor NMDA type subunit 1)
- GRIN2A (glutamate ionotropic receptor NMDA type subunit 2A)
- GRIN2B (glutamate ionotropic receptor NMDA type subunit 2B)
- GRIN2C (glutamate ionotropic receptor NMDA type subunit 2C)
- GRIN3A (glutamate ionotropic receptor NMDA type subunit 3A)
- GRIN3B (glutamate ionotropic receptor NMDA type subunit 3B)
- KBP (kainate binding protein)
- OLFM3 (olfactomedin 3)
- SHISA6 (shisa family member 6)
- SHISA8 (shisa family member 8)
- VWC2 (von Willebrand factor C domain containing 2)
- VWC2L (von Willebrand factor C domain containing 2 like)

Identifier: GO:0008328
Parent terms: is a monoatomic ion channel complex; is a neurotransmitter receptor complex
Child terms with annotated genes: NMDA selective glutamate receptor complex (6); AMPA glutamate receptor complex (14); kainate selective glutamate receptor complex (3)
